# immune response to tumor cell

Organism: Macaca mulatta
Source: Gene Ontology annotations
Aspect: biological process
Evidence codes: IEA electronic annotation

An immune system process that functions in the response of an organism to a tumor cell.

Genes annotated directly (2):
- ADAM15 (ADAM metallopeptidase domain 15): involved in, IEA
- PRF1 (perforin 1): involved in, IEA

Identifier: GO:0002418
Parent terms: is a response to tumor cell; is a immune response
